# PMC4444046-NIHMS644198-supplement-2.xlsx-ERBB-KEAP1-gene1 EGFR

Organism: Homo sapiens
Source: Enrichr library Rummagene kinases
Set type: gene sets mined from supplementary tables of open-access papers
Resource: https://rummagene.com/

Genes (11):
AREG CHD6 ELF3 ERBB2 ERBB4 KEAP1 LRIG1 NFE2L2 OSMR PTMA WAC

Study: PMC4444046
